Gene set: KEGG_AMINO_SUGAR_AND_NUCLEOTIDE_SUGAR_METABOLISM
Species: Homo sapiens
Database: MSigDB 2026.2.Hs, KEGG legacy pathways
Description: Amino sugar and nucleotide sugar metabolism
Exact source: hsa00520

Members (44):
- CYB5R1 (cytochrome b5 reductase 1)
- UAP1 (UDP-N-acetylglucosamine pyrophosphorylase 1)
- GMPPA (GDP-mannose pyrophosphorylase A)
- NANP (N-acetylneuraminic acid phosphatase)
- GMDS (GDP-mannose 4,6-dehydratase)
- GFUS (GDP-L-fucose synthase)
- FPGT (fucose-1-phosphate guanylyltransferase)
- RENBP (renin binding protein)
- PGM3 (phosphoglucomutase 3)
- FCSK (fucose kinase)
- NPL (N-acetylneuraminate pyruvate lyase)
- PMM2 (phosphomannomutase 2)
- HK1 (hexokinase 1)
- UGDH (UDP-glucose 6-dehydrogenase)
- CHIT1 (chitinase 1)
- HEXA (hexosaminidase subunit alpha)
- MPI (mannose phosphate isomerase)
- GCK (glucokinase)
- GNPDA1 (glucosamine-6-phosphate deaminase 1)
- GALK1 (galactokinase 1)
- PGM2 (phosphoglucomutase 2)
- GALT (galactose-1-phosphate uridylyltransferase)
- GNPDA2 (glucosamine-6-phosphate deaminase 2)
- GNE (glucosamine (UDP-N-acetyl)-2-epimerase/N-acetylmannosamine kinase)
- CMAS (cytidine monophosphate N-acetylneuraminic acid synthetase)
- NANS (N-acetylneuraminate synthase)
- NAGK (N-acetylglucosamine kinase)
- GFPT2 (glutamine--fructose-6-phosphate transaminase 2)
- GMPPB (GDP-mannose pyrophosphorylase B)
- HK3 (hexokinase 3)
- CHIA (chitinase acidic)
- GFPT1 (glutamine--fructose-6-phosphate transaminase 1)
- CYB5R3 (cytochrome b5 reductase 3)
- PMM1 (phosphomannomutase 1)
- AMDHD2 (amidohydrolase domain containing 2)
- HEXB (hexosaminidase subunit beta)
- PGM1 (phosphoglucomutase 1)
- UGP2 (UDP-glucose pyrophosphorylase 2)
- GPI (glucose-6-phosphate isomerase)
- UXS1 (UDP-glucuronate decarboxylase 1)
- GNPNAT1 (glucosamine-phosphate N-acetyltransferase 1)
- HK2 (hexokinase 2)
- GALE (UDP-galactose-4-epimerase)
- GALK2 (galactokinase 2)
